gonad development
Mus musculus, miEAA, miRPathDB GO Biological process mature

microRNAs (3):
mmu-miR-133b-3p, mmu-miR-503-5p, mmu-miR-664-3p
